Organism: Mus musculus
Source: Alliance of Genome Resources curated wild-type expression
Aspect: anatomical structure

Genes expressed here (13):
- Cd24a (CD24a antigen): (TS28, RNA in situ)
- Cdh1 (cadherin 1): (TS28, RNA in situ)
- Dnmt1 (DNA methyltransferase 1): (TS28, RNA in situ)
- Dnmt3a (DNA methyltransferase 3A): (TS28, RNA in situ)
- Kdm1a (lysine (K)-specific demethylase 1A): (TS28, RNA in situ)
- Lrp5 (low density lipoprotein receptor-related protein 5): (TS28, RNA in situ)
- Sprr1a (small proline-rich protein 1A): (TS28, RNA in situ)
- Wnt10a (WNT family member 10A): (TS28, RNA in situ)
- Wnt2 (WNT family member 2): (TS28, RNA in situ)
- Wnt3a (WNT family member 3A): (TS28, RNA in situ)
- Wnt4 (WNT family member 4): (TS28, RNA in situ)
- Wnt5a (WNT family member 5A): (TS28, RNA in situ)
- Wnt6 (WNT family member 6): (TS28, RNA in situ)

Structure: basal cell layer of prostatic urethra
Identifier: EMAPA:32271
Parent terms: part of epithelium of prostatic urethra
